GO term: actin-based cell projection
Species: Dictyostelium discoideum
Database: Gene Ontology annotations
Description: A cell projection supported by an assembly of actin filaments, and which lacks microtubules.
Identifier: GO:0098858
Parent terms: is a plasma membrane bounded cell projection; part of actin cytoskeleton
Child terms with annotated genes: microvillus (8); filopodium (31)
Aspect: cellular component
Evidence codes: IBA biological aspect of ancestor; IDA direct assay

Genes annotated directly (2):
- abiA (component of SCAR regulatory complex): is active in, IBA
- myoB (class I myosin): is active in, IDA PMID:8522584

Further genes annotated to more specific terms (35):
- forH (actin binding protein)
- pirA (component of SCAR regulatory complex)
- racG (Rho GTPase)
- cadA (calcium-dependent cell adhesion molecule-1)
- limE (LIM-type zinc finger-containing protein)
- arcE (actin related protein 2/3 complex, 16 kDa subunit)
- myoG (unconventional myosin heavy chain)
- myoA (class I myosin)
- myoK (class I myosin)
- talA (hypothetical protein)
- arpB (actin related protein 2)
- efaAI (elongation factor 1 alpha)
- gapA (IQGAP-related protein)
- scrA (hypothetical protein)
- vasP (vasodilator-stimulated phosphoprotein)
- myoE (class I myosin)
- arcB (actin related protein 2/3 complex, 34 kDa subunit)
- myoI (class VII unconventional myosin)
- myoC (class I myosin)
- myoF (class I myosin)
- napA (component of SCAR regulatory complex)
- myoD (class I myosin)
- abpB (34 kDa actin-binding protein)
- proC (profilin III)
- DDB_G0274805 (SH3 domain-containing protein)
- forE (actin binding protein)
- arpC (actin related protein 3)
- calB (calmodulin-like protein)
- csaA (cell adhesion molecule)
- paxB (hypothetical protein)
- efaAII (elongation factor 1 alpha)
- arcA (actin related protein 2/3 complex, 41 kDa subunit)
- arcD (actin related protein 2/3 complex, 20 kDa subunit)
- arcC (actin related protein 2/3 complex, 21 kDa subunit)
- hspc300 (component of SCAR regulatory complex)
